tryptophanyl-tRNA aminoacylation
Homo sapiens, Gene Ontology annotations

The process of coupling tryptophan to tryptophanyl-tRNA, catalyzed by tryptophanyl-tRNA synthetase. The tryptophanyl-tRNA synthetase is a class-I synthetase. The activated amino acid is transferred to the 2'-OH group of a tryptophan-accetping tRNA. The 2'-O-aminoacyl-tRNA will ultimately migrate to the 3' position via transesterification.

Identifier: GO:0006436
Parent terms: is a tRNA aminoacylation for protein translation
Child terms with annotated genes: mitochondrial tryptophanyl-tRNA aminoacylation (1)
Aspect: biological process
Evidence codes: IBA biological aspect of ancestor; IEA electronic annotation; NAS non-traceable author statement; TAS traceable author statement

Genes annotated directly (2):
- WARS2 (tryptophanyl tRNA synthetase 2, mitochondrial): involved in, IEA
- WARS1 (tryptophanyl-tRNA synthetase 1): involved in, TAS PMID:1761529; NAS PMID:8496617; IEA; IBA
